GO term: histone H3K27me2/H3K27me3 demethylase activity
Species: Drosophila melanogaster
Database: Gene Ontology annotations
Description: Catalysis of the removal of a methyl group from a tri- or a dimethyl-lysine residue at position 27 of the histone H3 protein. This is a dioxygenase reaction that is dependent on Fe(II) and 2-oxoglutarate.
Identifier: GO:0071558
Synonyms: histone H3-tri/di-methyl-lysine-27 demethylase activity
Parent terms: is a 2-oxoglutarate-dependent dioxygenase activity; is a histone H3 demethylase activity
Aspect: molecular function
Evidence codes: IBA biological aspect of ancestor; IDA direct assay; IEA electronic annotation; IMP mutant phenotype; NAS non-traceable author statement

Genes annotated directly (1):
- Utx (Utx histone demethylase): enables, IDA PMID:18039863; IDA PMID:20212086; IMP PMID:24265704; IMP PMID:24336022; 2 more

Complexes and other annotated entities (1):
- Histone-lysine N-methyltransferase/demethylase TRR complex: enables, NAS PMID:23166019
